microRNA set: SLC2A3
Species: Homo sapiens
Database: miEAA, NPInter mature

microRNAs (110):
- hsa-miR-514b-3p
- hsa-miR-548c-3p
- hsa-miR-363-3p
- hsa-miR-378e
- hsa-miR-545-3p
- hsa-miR-493-3p
- hsa-miR-1207-3p
- hsa-miR-4325
- hsa-miR-1182
- hsa-miR-3126-3p
- hsa-miR-758-3p
- hsa-miR-431-5p
- hsa-miR-1250-5p
- hsa-miR-629-3p
- hsa-miR-924
- hsa-miR-6866-3p
- hsa-miR-1272
- hsa-miR-378a-5p
- hsa-miR-1276
- hsa-miR-520g-3p
- hsa-miR-378f
- hsa-miR-542-3p
- hsa-miR-24-2-5p
- hsa-miR-450b-3p
- hsa-miR-578
- hsa-miR-362-3p
- hsa-miR-1915-3p
- hsa-miR-181b-5p
- hsa-miR-150-3p
- hsa-miR-516b-3p
- hsa-miR-513c-5p
- hsa-miR-770-5p
- hsa-miR-3065-3p
- hsa-miR-1827
- hsa-miR-378d
- hsa-miR-429
- hsa-miR-4296
- hsa-miR-4269
- hsa-miR-3198
- hsa-miR-495-3p
- hsa-miR-3160-3p
- hsa-miR-194-5p
- hsa-miR-665
- hsa-miR-185-3p
- hsa-miR-200c-3p
- hsa-miR-513a-3p
- hsa-miR-490-3p
- hsa-miR-101-3p
- hsa-miR-940
- hsa-miR-576-3p
- hsa-miR-381-3p
- hsa-miR-6504-3p
- hsa-miR-300
- hsa-miR-543
- hsa-miR-378h
- hsa-miR-502-3p
- hsa-miR-3164
- hsa-miR-4295
- hsa-miR-301a-3p
- hsa-miR-1976
- hsa-miR-143-3p
- hsa-miR-505-3p
- hsa-miR-29b-1-5p
- hsa-miR-32-3p
- hsa-miR-27b-3p
- hsa-miR-181c-3p
- hsa-miR-181a-3p
- hsa-miR-489-3p
- hsa-miR-766-3p
- hsa-miR-146a-3p
- hsa-miR-128-3p
- hsa-miR-200b-3p
- hsa-miR-3140-3p
- hsa-miR-152-3p
- hsa-miR-4287
- hsa-miR-183-3p
- hsa-miR-10b-3p
- hsa-miR-936
- hsa-miR-378i
- hsa-miR-548b-3p
- hsa-miR-4265
- hsa-miR-593-3p
- hsa-miR-500a-3p
- hsa-miR-188-3p
- hsa-miR-888-3p
- hsa-miR-148b-3p
- hsa-miR-367-3p
- hsa-miR-500b-5p
- hsa-miR-520h
- hsa-miR-378b
- hsa-miR-4262
- hsa-miR-4322
- hsa-miR-497-3p
- hsa-miR-3153
- hsa-miR-181d-5p
- hsa-miR-7153-5p
- hsa-miR-338-3p
- hsa-miR-581
- hsa-miR-92a-1-5p
- hsa-miR-517b-3p
- hsa-miR-148a-3p
- hsa-miR-92b-3p
- hsa-miR-146b-3p
- hsa-miR-1226-3p
- hsa-miR-4782-5p
- hsa-miR-603
- hsa-miR-422a
- hsa-miR-25-3p
- hsa-miR-1251-5p
- hsa-miR-378c
